Organism: Homo sapiens
Source: miEAA, GO Annotations indirect mature

microRNAs (4):
hsa-miR-21-5p, hsa-miR-7-5p, hsa-miR-34a-5p, hsa-miR-218-5p

microRNA set: NAD-dependent protein depalmitoylase activity (GO:0140774)
